Organism: Homo sapiens
Source: GenCC gene-disease validity submissions

Genes (1):
- COL10A1 (collagen type X alpha 1 chain): definitive (autosomal dominant, Ambry Genetics); definitive (autosomal dominant, ClinGen) PMID:8004099 PMID:8220429; strong (autosomal dominant, Labcorp Genetics (formerly Invitae)) PMID:2427218 PMID:7842010; supportive (autosomal dominant, Orphanet) PMID:17403716; 1 more

Disease: Schmid metaphyseal chondrodysplasia
Identifier: MONDO:0007983
